GO term: cell migration involved in sprouting angiogenesis
Species: Sus scrofa
Database: Gene Ontology annotations
Description: The orderly movement of endothelial cells into the extracellular matrix in order to form new blood vessels involved in sprouting angiogenesis.
Identifier: GO:0002042
Parent terms: is a blood vessel endothelial cell migration; part of sprouting angiogenesis
Aspect: biological process
Evidence codes: IEA electronic annotation; ISS sequence or structural similarity

Genes annotated directly (1):
- VEGFA (vascular endothelial growth factor A): involved in, IEA; ISS

Genes annotated directly: involved in, IEA (14):
EHD4, CLEC14A, PIK3R3, ROBO1, NRP1, ADTRP, MICALL1, GREM1, SLIT2, SRF, MIA3, GPLD1, EPHB4, EFNB2
